GOBP_LEARNING
Homo sapiens, MSigDB 2026.2.Hs, GO biological process

learning

Exact source: GO:0007612

Members (95):
GRM5, NPAS4, PTN, CARTPT, MAP1A, CLSTN2, MAPK8IP2, FYN, DRD3, NLGN3, GHSR, NLGN4Y, RELN, TACR3, FOXB1, PGRMC1, CNTNAP2, INSR, TAC1, NTSR1, PIAS1, TH, DRD2, RAG1, CREB1,
BCHE, NETO1, PPP1R9B, YTHDF1, SLC6A4, SLC8A3, EIF2AK4, STRA6, KIT, CHRD, CLN3, TACR2, GPR88, PLN, SYNJ1, GRIA1, ADCY3, RGS14, TACR1, SHANK1, NF1, HTT, TAFA2, RAPGEF3, DKK1,
NRXN3, NDRG4, SHANK3, UCN, CHRNB2, HTR2A, DEAF1, ABCC8, NLGN4X, DRD1, GRIN1, EIF4A3, APP, SLC1A1, PLCB1, CIC, SLC8A2, NOG, NRGN, PPP3CB, OPRK1, ABL1, SYT11, NRXN1, ABCA7,
EPHB2, NRXN2, TUBA1A, CLDN5, EN1, FGF13, MECP2, SYNPO, TLR2, FOS, BRSK1, ATXN1L, SIGMAR1, ATXN1, SHANK2, SLC6A1, LGMN, ATAD1, NTRK2, DLG4
